# VDR

Organism: Homo sapiens
Source: Harmonizome dataset MotifMap Predicted Transcription Factor Targets
Set type: transcription factor
Association: target gene-transcription factor associations predicted using known transcription factor binding site motifs
Measurement: association by computational motif search

vitamin D (1,25- dihydroxyvitamin D3) receptor. This gene encodes the nuclear hormone receptor for vitamin D3. This receptor also functions as a receptor for the secondary bile acid lithocholic acid. The receptor belongs to the family of trans-acting transcriptional regulatory factors and shows sequence similarity to the steroid and thyroid hormone receptors. Downstream targets of this nuclear hormone receptor are principally involved in mineral metabolism though the receptor regulates a variety of other metabolic pathways, such as those involved in the immune response and cancer. Mutations in this gene are associated with type II vitamin D-resistant rickets. A single nucleotide polymorphism in the initiation codon results in an alternate translation start site three codons downstream. Alternative splicing results in multiple transcript variants encoding different proteins. [provided by RefSeq, Feb 2011] (NCBI Entrez Gene Database, 7421)

Genes (2):
HOXC11, ZNF785
